Organism: Homo sapiens
Source: LncTarD

Positively regulated targets (1):
- CHD1 (chromodomain helicase DNA binding protein 1): Malignant glioma, ceRNA(miR-200b), cell proliferation(+);cell growth(+);apoptosis process(-); Malignant glioma, ceRNA(miR-200c), cell proliferation(+);cell growth(+);apoptosis process(-); Malignant glioma, ceRNA(miR-429), cell proliferation(+);cell growth(+);apoptosis process(-); PMID 31667976

Regulator (lncRNA or gene): MATN1-AS1 (MATN1 antisense RNA 1)
